Organism: Gallus gallus
Source: Gene Ontology annotations
Aspect: biological process
Evidence codes: IEA electronic annotation; ISS sequence or structural similarity

Genes annotated directly (1):
- SIX3 (SIX homeobox 3): involved in, IEA; ISS

Genes annotated directly: involved in, IEA (4):
- KIF14 (kinesin family member 14)
- NFIB (nuclear factor I B)
- DIXDC1 (DIX domain containing 1)
- DISC1 (disrupted in schizophrenia 1)

Further genes annotated to more specific terms (4):
- HOOK3 (hook microtubule tethering protein 3)
- PCM1 (pericentriolar material 1)
- AKNA (AT-hook transcription factor)
- DCT (dopachrome tautomerase)

GO term: cell proliferation in forebrain
The creation of greater cell numbers in the forebrain due to cell division of progenitor cells.
Identifier: GO:0021846
Parent terms: is a neural precursor cell proliferation; part of forebrain development
Child terms with annotated genes: neuroblast division in subventricular zone (1); forebrain ventricular zone progenitor cell division (2); interkinetic nuclear migration (2)
